# calcium ion homeostasis

Organism: Homo sapiens
Source: Harmonizome dataset GO Biological Process Annotations 2025
Set type: biological process
Association: gene-biological process associations from curated gene annotations
Measurement: association by literature curation

Any process involved in the maintenance of an internal steady state of calcium ions within an organism or cell. (Gene Ontology, GO_0055074)

Genes (106):
- ABCC6 (ATP binding cassette subfamily C member 6)
- ALPL (alkaline phosphatase, biomineralization associated)
- ANK2 (ankyrin 2)
- ASPH (aspartate beta-hydroxylase)
- ATP13A1 (ATPase 13A1)
- ATP13A2 (ATPase cation transporting 13A2)
- ATP13A3 (ATPase 13A3)
- ATP13A4 (ATPase 13A4)
- ATP13A5 (ATPase 13A5)
- ATP1B1 (ATPase Na+/K+ transporting subunit beta 1)
- ATP2A1 (ATPase sarcoplasmic/endoplasmic reticulum Ca2+ transporting 1)
- ATP2A2 (ATPase sarcoplasmic/endoplasmic reticulum Ca2+ transporting 2)
- ATP2A3 (ATPase sarcoplasmic/endoplasmic reticulum Ca2+ transporting 3)
- ATP2B4 (ATPase plasma membrane Ca2+ transporting 4)
- ATP2C1 (ATPase secretory pathway Ca2+ transporting 1)
- ATP2C2 (ATPase secretory pathway Ca2+ transporting 2)
- ATP6V1B1 (ATPase H+ transporting V1 subunit B1)
- CALCB (calcitonin related polypeptide beta)
- CALR (calreticulin)
- CASQ2 (calsequestrin 2)
- CASR (calcium sensing receptor)
- CAV1 (caveolin 1)
- CCL1 (C-C motif chemokine ligand 1)
- CCL11 (C-C motif chemokine ligand 11)
- CCL13 (C-C motif chemokine ligand 13)
- CCL14 (C-C motif chemokine ligand 14)
- CCL15 (C-C motif chemokine ligand 15)
- CCL19 (C-C motif chemokine ligand 19)
- CCL23 (C-C motif chemokine ligand 23)
- CCL3 (C-C motif chemokine ligand 3)
- CCL5 (C-C motif chemokine ligand 5)
- CCL7 (C-C motif chemokine ligand 7)
- CCL8 (C-C motif chemokine ligand 8)
- CCR1 (C-C motif chemokine receptor 1)
- CCR2 (C-C motif chemokine receptor 2)
- CD40 (CD40 molecule)
- CDH5 (cadherin 5)
- CHERP (calcium homeostasis endoplasmic reticulum protein)
- CHRFAM7A (CHRNA7 (exons 5-10) and FAM7A (exons A-E) fusion)
- CIB2 (calcium and integrin binding family member 2)
- CIB3 (calcium and integrin binding family member 3)
- CSRP3 (cysteine and glycine rich protein 3)
- CTRC (chymotrypsin C)
- CXCL12 (C-X-C motif chemokine ligand 12)
- CYP27B1 (cytochrome P450 family 27 subfamily B member 1)
- DHRS7C (dehydrogenase/reductase 7C)
- DMPK (DM1 protein kinase)
- DRD2 (dopamine receptor D2)
- DRD3 (dopamine receptor D3)
- DRD4 (dopamine receptor D4)
- DRD5 (dopamine receptor D5)
- EDN1 (endothelin 1)
- EDN2 (endothelin 2)
- EDN3 (endothelin 3)
- EDNRA (endothelin receptor type A)
- ELANE (elastase, neutrophil expressed)
- FAM20A (FAM20A golgi associated secretory pathway pseudokinase)
- GCM2 (GCM transcription factor 2)
- GPRIN1 (G protein regulated inducer of neurite outgrowth 1)
- HTR2A (5-hydroxytryptamine receptor 2A)
- HTR2B (5-hydroxytryptamine receptor 2B)
- HTR2C (5-hydroxytryptamine receptor 2C)
- ITPR3 (inositol 1,4,5-trisphosphate receptor type 3)
- JPH2 (junctophilin 2)
- NPTN (neuroplastin)
- PKHD1 (PKHD1 ciliary IPT domain containing fibrocystin/polyductin)
- PLN (phospholamban)
- PSEN1 (presenilin 1)
- PSEN2 (presenilin 2)
- PTH1R (parathyroid hormone 1 receptor)
- RGN (regucalcin)
- RMDN3 (regulator of microtubule dynamics 3)
- RYR2 (ryanodine receptor 2)
- S100A14 (S100 calcium binding protein A14)
- SELENON (selenoprotein N)
- SLC10A7 (solute carrier family 10 member 7)
- SLC24A1 (solute carrier family 24 member 1)
- SLC24A3 (solute carrier family 24 member 3)
- SLC24A4 (solute carrier family 24 member 4)
- SLC24A5 (solute carrier family 24 member 5)
- SLC30A1 (solute carrier family 30 member 1)
- SLC8A1 (solute carrier family 8 member A1)
- SLC8A2 (solute carrier family 8 member A2)
- SLC8A3 (solute carrier family 8 member A3)
- SLC8B1 (solute carrier family 8 member B1)
- SNCA (synuclein alpha)
- SPPL2C (signal peptide peptidase like 2C)
- STC1 (stanniocalcin 1)
- STC2 (stanniocalcin 2)
- STIM1 (stromal interaction molecule 1)
- STIM2 (stromal interaction molecule 2)
- STOML2 (stomatin like 2)
- TMEM165 (transmembrane protein 165)
- TMEM203 (transmembrane protein 203)
- TMTC2 (transmembrane O-mannosyltransferase targeting cadherins 2)
- TNNI3 (troponin I3, cardiac type)
- TPCN2 (two pore segment channel 2)
- TPT1 (tumor protein, translationally-controlled 1)
- TRDN (triadin)
- TRPA1 (transient receptor potential cation channel subfamily A member 1)
- TRPV4 (transient receptor potential cation channel subfamily V member 4)
- TRPV5 (transient receptor potential cation channel subfamily V member 5)
- TRPV6 (transient receptor potential cation channel subfamily V member 6)
- VAPB (VAMP associated protein B and C)
- WFS1 (wolframin ER transmembrane glycoprotein)
- ZNHIT1 (zinc finger HIT-type containing 1)

Link: http://amigo.geneontology.org/amigo/term/GO:0055074
